regulation of synaptic vesicle cycle
Rattus norvegicus, Gene Ontology annotations

Any process that modulates the frequency, rate or extent of the synaptic vesicle cycle.

Identifier: GO:0098693
Parent terms: is a regulation of vesicle-mediated transport
Regulates: regulates synaptic vesicle cycle
Child terms with annotated genes: regulation of neurotransmitter loading into synaptic vesicle (1)
Aspect: biological process
Evidence codes: EXP inferred from experiment; IBA biological aspect of ancestor; IDA direct assay; IEA electronic annotation; IEP expression pattern; IMP mutant phenotype; ISO sequence orthology

Genes annotated directly (6):
- Cdk5r1 (cyclin-dependent kinase 5 regulatory subunit 1): involved in, IDA (occurs in hippocampal formation) PMID:24254883; IEP (occurs in hippocampal formation) PMID:24254883; IMP (occurs in hippocampal formation) PMID:24254883
- Dnajc5 (DnaJ heat shock protein family (Hsp40) member C5): involved in, IBA; IEA; ISO
- Lpar1 (lysophosphatidic acid receptor 1): involved in, EXP (occurs in glutamatergic synapse; occurs in medulla oblongata) PMID:25996636; IDA (occurs in glutamatergic synapse; occurs in medulla oblongata) PMID:25996636; IEP (occurs in glutamatergic synapse; occurs in medulla oblongata) PMID:25996636; IMP (occurs in glutamatergic synapse; occurs in medulla oblongata) PMID:25996636
- Scrn1 (secernin 1): involved in, IDA (occurs in hippocampal formation) PMID:31441084; IMP (occurs in hippocampal formation) PMID:31441084
- Snap25 (synaptosome associated protein 25): involved in, IMP PMID:14980208
- Snap29 (synaptosome associated protein 29): involved in, IDA (occurs in hippocampal formation) PMID:15890653; IMP (occurs in hippocampal formation) PMID:15890653

Genes annotated directly: involved in, IEA; ISO (5):
Casp3, Prkar1b, Syn1, C9orf72, Psen1

Genes annotated directly: involved in, ISO (7):
- Arhgdia (Rho GDP dissociation inhibitor alpha)
- Rapgef4 (Rap guanine nucleotide exchange factor 4)
- Pld1 (phospholipase D1)
- Bsn (bassoon (presynaptic cytomatrix protein))
- Rab3b (RAB3B, member RAS oncogene family)
- Nrxn1 (neurexin 1)
- Pls3 (plastin 3)

Further genes annotated to more specific terms (1):
- Slc10a4 (solute carrier family 10, member 4)
